LIDOCAINE HYDROCHLORIDE
Homo sapiens, Harmonizome dataset DGIdb Drug Targets 2026

Link: https://dgidb.org/results?searchType=drug&searchTerms=LIDOCAINE HYDROCHLORIDE
Set type: drug
Association: protein-drug associations by data aggregation and curation
Measurement: association by data aggregation

Genes (10):
- SCN7A (sodium voltage-gated channel alpha subunit 7)
- SCN11A (sodium voltage-gated channel alpha subunit 11)
- SCN3A (sodium voltage-gated channel alpha subunit 3)
- SCN4A (sodium voltage-gated channel alpha subunit 4)
- SCN2A (sodium voltage-gated channel alpha subunit 2)
- SCN8A (sodium voltage-gated channel alpha subunit 8)
- SCN1A (sodium voltage-gated channel alpha subunit 1)
- SCN10A (sodium voltage-gated channel alpha subunit 10)
- SCN9A (sodium voltage-gated channel alpha subunit 9)
- SCN5A (sodium voltage-gated channel alpha subunit 5)
